Set: aquaporin
Species: Homo sapiens
Database: Harmonizome dataset GeneRIF Biological Term Annotations
Description: Transport systems of this type catalyze facilitated diffusion of water (by an energy-independent process) by passage through a transmembrane aqueous pore or channel without evidence for a carrier-mediated mechanism. (Gene Ontology, GO_0015250)
Set type: biological term
Association: gene-biological term associations from literature-supported statements describing functions of genes
Measurement: association by literature curation

Genes (22):
- AQP1 (aquaporin 1 (Colton blood group))
- PPARG (peroxisome proliferator activated receptor gamma)
- AQP8 (aquaporin 8)
- AQP9 (aquaporin 9)
- ADM (adrenomedullin)
- GJA1 (gap junction protein alpha 1)
- AQP7 (aquaporin 7)
- EGF (epidermal growth factor)
- AQP3 (aquaporin 3 (Gill blood group))
- MIP (major intrinsic protein of lens fiber)
- MOG (myelin oligodendrocyte glycoprotein)
- AQP4 (aquaporin 4)
- SLC9A3 (solute carrier family 9 member A3)
- PPARA (peroxisome proliferator activated receptor alpha)
- CAPN2 (calpain 2)
- AQP5 (aquaporin 5)
- PLD2 (phospholipase D2)
- AQP2 (aquaporin 2)
- S100B (S100 calcium binding protein B)
- EGFR (epidermal growth factor receptor)
- NRG1 (neuregulin 1)
- ERBB3 (erb-b2 receptor tyrosine kinase 3)
